# siRNA processing

Organism: Schizosaccharomyces pombe
Source: Gene Ontology annotations
Aspect: biological process
Evidence codes: IBA biological aspect of ancestor

A process leading to the generation of a functional small interfering RNA (siRNA). Includes the cleavage of double-stranded RNA to form small interfering RNA molecules (siRNAs) of 21-23 nucleotides. May also include amplification of the siRNA by RNA-directed RNA polymerase.

Genes annotated directly (3):
- dcr1 (dicer): involved in, IBA
- hen1 (S-adenosylmethionine-dependent methyltransferase): involved in, IBA
- rdp1 (RNA-directed RNA polymerase (RDRC) Rdp1): involved in, IBA

Identifier: GO:0030422
Synonyms: chromatin silencing by small RNA, production of guide RNAs; chromatin silencing by small RNA, production of siRNA; production of guide RNAs involved in chromatin silencing by small RNA; production of guide RNAs involved in RNA interference; production of siRNA involved in chromatin silencing by small RNA; production of siRNA involved in post-transcriptional gene silencing by RNA
Parent terms: is a regulatory ncRNA processing
